DENND2B (Homo sapiens): relations recorded in MSigDB transcription factor motif sets

DENND2B has its expression controlled by ATF3; CEBPA; ESRRA; FOXA1; FOXO1; FOXO4; HOXA4; LEF1; MAFG; MAZ; MECOM; NRF1; SMAD3; SPI1; TEAD1; TP53; ZEB1.